Organism: Mus musculus
Source: miEAA, TransmiR Transcription factors precursor

microRNAs (408):
mmu-let-7a-1, mmu-let-7d, mmu-let-7e, mmu-let-7f-1, mmu-let-7f-2, mmu-let-7i, mmu-mir-101a, mmu-mir-101b, mmu-mir-101c, mmu-mir-103-1, mmu-mir-103-2, mmu-mir-106b, mmu-mir-107, mmu-mir-1190, mmu-mir-1191b, mmu-mir-1198, mmu-mir-12180, mmu-mir-12181, mmu-mir-12186, mmu-mir-12187, mmu-mir-12188, mmu-mir-12192, mmu-mir-12193, mmu-mir-12197, mmu-mir-12201,
mmu-mir-12202, mmu-mir-125a, mmu-mir-126a, mmu-mir-1291, mmu-mir-1306, mmu-mir-130b, mmu-mir-132, mmu-mir-139, mmu-mir-140, mmu-mir-142a, mmu-mir-144, mmu-mir-146b, mmu-mir-148a, mmu-mir-148b, mmu-mir-17, mmu-mir-1839, mmu-mir-1843b, mmu-mir-186, mmu-mir-188, mmu-mir-1892, mmu-mir-1893, mmu-mir-1894, mmu-mir-1898, mmu-mir-18a, mmu-mir-1900,
mmu-mir-191, mmu-mir-1929, mmu-mir-1930, mmu-mir-1933, mmu-mir-1934, mmu-mir-1936, mmu-mir-1938, mmu-mir-193a, mmu-mir-193b, mmu-mir-1943, mmu-mir-1945, mmu-mir-1946b, mmu-mir-1947, mmu-mir-1949, mmu-mir-1950, mmu-mir-1951, mmu-mir-1956, mmu-mir-1958, mmu-mir-1960, mmu-mir-1963, mmu-mir-1964, mmu-mir-1967, mmu-mir-1968, mmu-mir-1970b, mmu-mir-1970c,
mmu-mir-1981, mmu-mir-19a, mmu-mir-19b-1, mmu-mir-207, mmu-mir-20a, mmu-mir-210, mmu-mir-212, mmu-mir-219a-1, mmu-mir-219c, mmu-mir-22, mmu-mir-23b, mmu-mir-24-1, mmu-mir-25, mmu-mir-26a-1, mmu-mir-26b, mmu-mir-27b, mmu-mir-301a, mmu-mir-301b, mmu-mir-3057, mmu-mir-3058, mmu-mir-3062, mmu-mir-3064, mmu-mir-3066, mmu-mir-3068, mmu-mir-3069,
mmu-mir-3075, mmu-mir-3076, mmu-mir-3077, mmu-mir-3082, mmu-mir-3083, mmu-mir-3083b, mmu-mir-3084-1, mmu-mir-3084-2, mmu-mir-3086, mmu-mir-3087, mmu-mir-3088, mmu-mir-3091, mmu-mir-3094, mmu-mir-3098, mmu-mir-30c-1, mmu-mir-30e, mmu-mir-3103, mmu-mir-3108, mmu-mir-3109, mmu-mir-3112, mmu-mir-3113, mmu-mir-32, mmu-mir-320, mmu-mir-324, mmu-mir-326,
mmu-mir-330, mmu-mir-339, mmu-mir-343, mmu-mir-345, mmu-mir-3473c, mmu-mir-3473d, mmu-mir-3473e, mmu-mir-3473f, mmu-mir-3473g, mmu-mir-3535, mmu-mir-3569, mmu-mir-3618, mmu-mir-362, mmu-mir-3620, mmu-mir-378a, mmu-mir-3965, mmu-mir-3971, mmu-mir-423, mmu-mir-425, mmu-mir-449a, mmu-mir-449b, mmu-mir-449c, mmu-mir-451a, mmu-mir-466q, mmu-mir-484,
mmu-mir-486a, mmu-mir-491, mmu-mir-499, mmu-mir-500, mmu-mir-501, mmu-mir-5046, mmu-mir-505, mmu-mir-5098, mmu-mir-5100, mmu-mir-5104b, mmu-mir-5107, mmu-mir-5113, mmu-mir-5116, mmu-mir-5121, mmu-mir-5122, mmu-mir-5125, mmu-mir-5132, mmu-mir-5133, mmu-mir-5134, mmu-mir-5136, mmu-mir-532, mmu-mir-5615-1, mmu-mir-5617, mmu-mir-5618, mmu-mir-5619,
mmu-mir-5620, mmu-mir-5621, mmu-mir-5622, mmu-mir-5623, mmu-mir-5625, mmu-mir-5627, mmu-mir-5710, mmu-mir-592, mmu-mir-6236, mmu-mir-6244, mmu-mir-6345, mmu-mir-6359, mmu-mir-6369, mmu-mir-6371, mmu-mir-6374, mmu-mir-6376, mmu-mir-6391, mmu-mir-6407, mmu-mir-6415, mmu-mir-6417, mmu-mir-6516, mmu-mir-6537, mmu-mir-6541, mmu-mir-664, mmu-mir-671,
mmu-mir-6769b, mmu-mir-678, mmu-mir-688, mmu-mir-6897, mmu-mir-6898, mmu-mir-6899, mmu-mir-6900, mmu-mir-6901, mmu-mir-6902, mmu-mir-6903, mmu-mir-6904, mmu-mir-6905, mmu-mir-6907, mmu-mir-6908, mmu-mir-6909, mmu-mir-6910, mmu-mir-6911, mmu-mir-6912, mmu-mir-6913, mmu-mir-6916, mmu-mir-6918, mmu-mir-6919, mmu-mir-6920, mmu-mir-6921, mmu-mir-6922,
mmu-mir-6924, mmu-mir-6926, mmu-mir-6928, mmu-mir-6929, mmu-mir-693, mmu-mir-6930, mmu-mir-6931, mmu-mir-6932, mmu-mir-6933, mmu-mir-6934, mmu-mir-6935, mmu-mir-6936, mmu-mir-6937, mmu-mir-6939, mmu-mir-6940, mmu-mir-6942, mmu-mir-6943, mmu-mir-6946, mmu-mir-6947, mmu-mir-6948, mmu-mir-695, mmu-mir-6951, mmu-mir-6952, mmu-mir-6953, mmu-mir-6956,
mmu-mir-6958, mmu-mir-6960, mmu-mir-6962, mmu-mir-6965, mmu-mir-6966, mmu-mir-6967-1, mmu-mir-6967-2, mmu-mir-697, mmu-mir-6970, mmu-mir-6971, mmu-mir-6973a, mmu-mir-6975, mmu-mir-6976, mmu-mir-6977, mmu-mir-6979, mmu-mir-698, mmu-mir-6980, mmu-mir-6981, mmu-mir-6982, mmu-mir-6984, mmu-mir-6986, mmu-mir-6987, mmu-mir-6988, mmu-mir-6990, mmu-mir-6992,
mmu-mir-6993, mmu-mir-6994, mmu-mir-6996, mmu-mir-6998, mmu-mir-6999, mmu-mir-700, mmu-mir-7000, mmu-mir-7001, mmu-mir-7002, mmu-mir-7003, mmu-mir-7006, mmu-mir-7009, mmu-mir-7011, mmu-mir-7012, mmu-mir-7013, mmu-mir-7016, mmu-mir-7017, mmu-mir-7018, mmu-mir-7019, mmu-mir-702, mmu-mir-7020, mmu-mir-7021, mmu-mir-7023, mmu-mir-7024, mmu-mir-7026,
mmu-mir-7028, mmu-mir-7029, mmu-mir-7031, mmu-mir-7033, mmu-mir-7034, mmu-mir-7035, mmu-mir-7036a, mmu-mir-7036b, mmu-mir-7037, mmu-mir-7038, mmu-mir-704, mmu-mir-7042, mmu-mir-7045, mmu-mir-7046, mmu-mir-7048, mmu-mir-7049, mmu-mir-7051, mmu-mir-7052, mmu-mir-7053, mmu-mir-7054, mmu-mir-7055, mmu-mir-7057, mmu-mir-7059, mmu-mir-7060, mmu-mir-7063,
mmu-mir-7064, mmu-mir-7065, mmu-mir-7068, mmu-mir-7069, mmu-mir-707, mmu-mir-7070, mmu-mir-7071, mmu-mir-7073, mmu-mir-7075, mmu-mir-7079, mmu-mir-7081, mmu-mir-7082, mmu-mir-7084, mmu-mir-7085, mmu-mir-7087, mmu-mir-7088, mmu-mir-7089, mmu-mir-709, mmu-mir-7091, mmu-mir-7092, mmu-mir-7115, mmu-mir-7116, mmu-mir-7118, mmu-mir-7119, mmu-mir-713,
mmu-mir-718, mmu-mir-719, mmu-mir-7212, mmu-mir-7219, mmu-mir-7220, mmu-mir-7227, mmu-mir-7231, mmu-mir-7235, mmu-mir-7237, mmu-mir-744, mmu-mir-7578, mmu-mir-760, mmu-mir-761, mmu-mir-762, mmu-mir-7646, mmu-mir-7647, mmu-mir-7650, mmu-mir-7651, mmu-mir-7658, mmu-mir-7661, mmu-mir-7663, mmu-mir-7669, mmu-mir-7670, mmu-mir-7671, mmu-mir-7674,
mmu-mir-7675, mmu-mir-7676-2, mmu-mir-7677, mmu-mir-7683, mmu-mir-7687, mmu-mir-7a-1, mmu-mir-7b, mmu-mir-8090, mmu-mir-8093, mmu-mir-8094, mmu-mir-8095, mmu-mir-8096, mmu-mir-8098, mmu-mir-8101, mmu-mir-8102, mmu-mir-8103, mmu-mir-8107, mmu-mir-8108, mmu-mir-8111, mmu-mir-8114, mmu-mir-8115, mmu-mir-8116, mmu-mir-8118, mmu-mir-8120, mmu-mir-872,
mmu-mir-877, mmu-mir-9-2, mmu-mir-92a-1, mmu-mir-92b, mmu-mir-93, mmu-mir-98, mmu-mir-99b, mmu-mir-9b-2

microRNA set: Mxi1
